beta-1,3-galactosyl-O-glycosyl-glycoprotein beta-1,3-N-acetylglucosaminyltransferase activity
Rattus norvegicus, Gene Ontology annotations

Catalysis of the reaction: beta-D-galactosyl-1,3-(N-acetyl-D-glucosaminyl-1,6)-N-acetyl-D-galactosaminyl-R + UDP-N-acetyl-D-glucosamine = N-acetyl-beta-D-glucosaminyl-1,3-beta-D-galactosyl-1,3-(N-acetyl-beta-D-glucosaminyl-1,6)-N-acetyl-D-galactosaminyl-R + UDP.

Identifier: GO:0047223
Parent terms: is a acetylglucosaminyltransferase activity; is a catalytic activity, acting on a glycoprotein
Aspect: molecular function
Evidence codes: IBA biological aspect of ancestor; ISO sequence orthology

Genes annotated directly (1):
- Pomgnt1 (protein O-linked mannose N-acetylglucosaminyltransferase 1 (beta 1,2-)): enables, IBA; ISO
